Epistaxis
Rattus norvegicus, Rat Genome Database disease ontology annotations

Bleeding from the nose.

Identifier: DOID:9008421
Synonyms: Nasal Bleeding; Nasal Bleedings; Nose Bleed; Nosebleed; Nose Bleeds
Parent terms: is a nose disease; is a Hemorrhage
Evidence codes: ISO sequence orthology

Genes annotated directly (53):
- Acta2 (actin alpha 2, smooth muscle): ISO from ClinVar PMID:25741868
- Acvrl1 (activin A receptor like type 1): ISO from ClinVar PMID:10767348
- Ankrd26 (ankyrin repeat domain 26): ISO from ClinVar PMID:28492532
- Ap3d1 (adaptor related protein complex 3 subunit delta 1): ISO from ClinVar PMID:28492532
- Braf (B-Raf proto-oncogene, serine/threonine kinase): ISO from ClinVar PMID:17704260
- Cdc42 (cell division cycle 42): ISO from ClinVar PMID:25741868
- Chek2 (checkpoint kinase 2): ISO from ClinVar PMID:10617473
- Col12a1 (collagen type XII alpha 1 chain): ISO from ClinVar PMID:28492532
- Col1a2 (collagen type I alpha 2 chain): ISO from ClinVar PMID:12362985
- Col2a1 (collagen type II alpha 1 chain): ISO from ClinVar PMID:28492532
- Col4a1 (collagen type IV alpha 1 chain): ISO from ClinVar PMID:17078022
- Dnah11 (dynein, axonemal, heavy chain 11): ISO from ClinVar PMID:25741868
- Dsp (desmoplakin): ISO from ClinVar PMID:25741868
- Elmo2 (engulfment and cell motility 2): ISO from ClinVar PMID:25741868
- Eng (endoglin): ISO PMID:10562296; ISO from ClinVar PMID:25741868
- Ephb4 (EPH receptor B4): ISO from ClinVar PMID:25741868
- F10 (coagulation factor X): ISO from ClinVar PMID:25741868
- F8 (coagulation factor VIII): ISO from ClinVar PMID:1908096
- Fli1 (Fli-1 proto-oncogene, ETS transcription factor): ISO from ClinVar PMID:25741868
- Gaa (alpha glucosidase): ISO from ClinVar PMID:18414213
- Gars1 (glycyl-tRNA synthetase 1): ISO from ClinVar PMID:28492532
- Gstt1 (glutathione S-transferase theta 1): susceptibility, ISO PMID:18066575
- Hbb-b1 (hemoglobin, beta adult major chain): ISO from ClinVar PMID:15181845
- Ikzf1 (IKAROS family zinc finger 1): ISO from ClinVar PMID:25741868
- Itga2b (integrin subunit alpha 2b): ISO from ClinVar PMID:19691478
- Ltbp2 (latent transforming growth factor beta binding protein 2): ISO from ClinVar PMID:28492532
- Lzts1 (leucine zipper tumor suppressor 1): ISO from ClinVar PMID:28492532
- Mecp2 (methyl CpG binding protein 2): ISO from ClinVar PMID:28186668
- Mfn2 (mitofusin 2): ISO from ClinVar PMID:28492532
- Mrtfa (myocardin related transcription factor A): ISO from ClinVar PMID:28492532
- Msh6 (mutS homolog 6): ISO from ClinVar PMID:25741868
- Mylk (myosin light chain kinase): ISO from ClinVar PMID:25741868
- Npr2 (natriuretic peptide receptor 2): ISO from ClinVar PMID:28492532
- Pepd (peptidase D): ISO from ClinVar PMID:12384772
- Pik3ca (phosphatidylinositol-4,5-bisphosphate 3-kinase, catalytic subunit alpha): ISO from ClinVar PMID:18829572
- Prkar1a (protein kinase cAMP-dependent type I regulatory subunit alpha): ISO from ClinVar PMID:25741868
- Rfxank (regulatory factor X-associated ankyrin-containing protein): ISO from ClinVar PMID:28492532
- Rpgrip1l (Rpgrip1-like): ISO from ClinVar PMID:28492532
- Scn10a (sodium voltage-gated channel alpha subunit 10): ISO from ClinVar PMID:28492532
- Scn4a (sodium voltage-gated channel alpha subunit 4): ISO from ClinVar PMID:1310898
- Siae (sialic acid acetylesterase): ISO from ClinVar PMID:17576681
- Slc2a1 (solute carrier family 2 member 1): ISO from ClinVar PMID:25741868
- Slc39a13 (solute carrier family 39 member 13): ISO from ClinVar PMID:28492532
- Smarca5 (SNF2 related chromatin remodeling ATPase 5): ISO from ClinVar PMID:25741868
- Spop (speckle type BTB/POZ protein): ISO from ClinVar PMID:25741868
- Tnfrsf1a (TNF receptor superfamily member 1A): ISO from ClinVar PMID:28492532
- Trpv4 (transient receptor potential cation channel, subfamily V, member 4): ISO from ClinVar PMID:28492532
- Tsc2 (TSC complex subunit 2): ISO from ClinVar PMID:25741868
- Tspear (thrombospondin-type laminin G domain and EAR repeats): ISO from ClinVar PMID:22678063
- Vwf (von Willebrand factor): ISO from ClinVar PMID:10777573
- Wdr19 (WD repeat domain 19): ISO from ClinVar PMID:23683095
- Wdr45 (WD repeat domain 45): ISO from ClinVar PMID:23176820
- Zap70 (zeta chain of T cell receptor associated protein kinase 70): ISO from ClinVar PMID:25741868

Genes annotated directly: ISO from ClinVar (8):
- Ints1 (integrator complex subunit 1)
- Nprl3 (NPR3-like, GATOR1 complex subunit)
- Ash1l (ASH1 like histone lysine methyltransferase)
- Nbeal2 (neurobeachin-like 2)
- Ddx3x (DEAD-box helicase 3, X-linked)
- Hnrnpu (heterogeneous nuclear ribonucleoprotein U)
- Oxa1l (OXA1L mitochondrial inner membrane insertase)
- Syngap1 (synaptic Ras GTPase activating protein 1)
